Mischocyttarus phthisicus: curated Gene Ontology annotations
Source: UniProt-GOA
Evidence codes: EXP inferred from experiment

extracellular region (cellular component, GO:0005576)
- P0DRA7 (Mastoparan MP): located in, EXP PMID:18375018
